Organism: Candida dubliniensis CD36
Source: Gene Ontology annotations
Aspect: molecular function
Evidence codes: IEA electronic annotation

Genes annotated directly (1):
- APA2 (bifunctional AP-4-A phosphorylase/ADP sulfurylase): enables, IEA

GO term: ATP:ADP adenylyltransferase activity
Catalysis of the reaction: ADP + ATP = phosphate + P(1),P(4)-bis(5'-adenosyl)tetraphosphate.
Identifier: GO:0003877
Parent terms: is a adenylyltransferase activity
